Xylazine hydrochloride
Homo sapiens, DSigDB

Evidence: text mining of abstracts

Genes named with it (9):
- IL5 (interleukin 5): PMID 22454667, 20599919, 20307524, 21437195, 22074248
- IL6 (interleukin 6): PMID 21998608, 21145172, 21145172, 22529516, 23064810, 24848171
- IL4 (interleukin 4): PMID 22454667, 20599919, 20307524, 21437195, 22074248
- CFB (complement factor B): PMID 24833268, 21103748, 23480130, 24344783, 24215780
- PDE4A (phosphodiesterase 4A): PMID 22554769, 21649644, 24563185, 24563185, 22074248, 22074248
- INS (insulin): PMID 22559113, 20573296, 20487431, 23239861, 24285105, 24138083
- TNF (tumor necrosis factor): PMID 22454667, 22529516, 23937651, 20599919, 20307524, 19937475
- HBB (hemoglobin subunit beta): PMID 22452492, 20966271, 24876990, 22406472, 23411483
- RHO (rhodopsin): PMID 24195032, 21730343, 23307964, 20821409, 22743325, 24667861
